# p110

Organism: Homo sapiens
Source: Harmonizome dataset GeneRIF Biological Term Annotations
Set type: biological term
Association: gene-biological term associations from literature-supported statements describing functions of genes
Measurement: association by literature curation

Genes (13):
- AKT2 (AKT serine/threonine kinase 2)
- CUX1 (cut like homeobox 1)
- EPHA8 (EPH receptor A8)
- NTS (neurotensin)
- PIK3CA (phosphatidylinositol-4,5-bisphosphate 3-kinase catalytic subunit alpha)
- PIK3CB (phosphatidylinositol-4,5-bisphosphate 3-kinase catalytic subunit beta)
- PIK3CG (phosphatidylinositol-4,5-bisphosphate 3-kinase catalytic subunit gamma)
- PIK3IP1 (phosphoinositide-3-kinase interacting protein 1)
- PIK3R1 (phosphoinositide-3-kinase regulatory subunit 1)
- PRPF31 (pre-mRNA processing factor 31)
- RASA1 (RAS p21 protein activator 1)
- SART1 (spliceosome associated factor 1, recruiter of U4/U6.U5 tri-snRNP)
- SART3 (spliceosome associated factor 3, U4/U6 recycling protein)
